# organism stress response variant WBPhenotype:0000067

Organism: Caenorhabditis elegans
Source: WormEnrichr library Phenotypes WormBase 2018
Set type: genes associated with a phenotype

Genes (26):
pmr-1 epg-6 epg-8 pas-6 rpn-6.1 eif-2alpha frh-1 col-121 ndub-7 cyc-1 pmk-1 atg-3 egl-9 smf-3 cox-5B cku-70 icd-2 vhl-1 mpk-1 hif-1 icd-1 cku-80 nsy-1 T02H6.11 ogt-1
osm-1
